entopterygoid
Danio rerio, ZFIN single-gene phenotypes, by affected structure or process

The entopterygoid is a dermal bone that forms the anteroventral and ventral surface of the orbit. It develops as a long sliver of bone developing in the membrane dorsomedial to the palatoquadrate cartilage (3.8 mm NL).

Identifier: ZFA:0000657
Synonyms: endopterygoid; mesopterygoid
Parent terms: is a dermal bone; part of dermatocranium; part of palatoquadrate arch
Aspect: zebrafish anatomy

Genes whose perturbation gives this phenotype (13):
- bum: (decreased size) bum<tg413/tg413> ZDB-PUB-100202-20
- hes4 (hes family bHLH transcription factor 4): (bone mineralization decreased process quality) her9<co66/co66> ZDB-PUB-221230-3; (composition) her9<co66/co66> ZDB-PUB-221230-3
- sox9a (SRY-box transcription factor 9a): (aplastic) sox9a<hi1134Tg> ZDB-PUB-050209-1
- rfc2 (replication factor C (activator 1) 2): (morphology) rfc2<ck179a/ck179a> ZDB-PUB-241008-4
- tgfb3 (transforming growth factor, beta 3): (ossified) SING + MO1-tgfb3 + MO2-tgfb3 ZDB-PUB-100427-5
- slc10a7 (solute carrier family 10 member 7): (decreased size) WT + MO1-slc10a7 ZDB-PUB-180609-12
- ostn (osteocrin): (length) ostn<ncv105/ncv105> ZDB-PUB-161221-8
- sox9b (SRY-box transcription factor 9b): (aplastic) WT + MO2-sox9b + MO3-sox9b ZDB-PUB-050209-1
- rfc5 (replication factor C (activator 1) 5): (morphology) rfc5<ck171a/ck171a> ZDB-PUB-241008-4
- trpm7 (transient receptor potential cation channel, subfamily M, member 7): (composition) trpm7<j124e1/j124e1> ZDB-PUB-050413-15
- hdac4 (histone deacetylase 4): (decreased size) hdac4<aik3/aik3> (AB) ZDB-PUB-190116-6; (decreased size) hdac4<aik3/+> (AB) ZDB-PUB-190116-6
- gnptab (N-acetylglucosamine-1-phosphate transferase subunits alpha and beta): (decreased amount) WT + MO1-gnptab ZDB-PUB-150926-4
- fgf8a (fibroblast growth factor 8a): (bone mineralization decreased occurrence) fgf8a<ti282a/ti282a> ZDB-PUB-190902-20; (bone mineralization decreased occurrence) fgf8a<ti282a/+> ZDB-PUB-190902-20
